Organism: Homo sapiens
Source: ChEA3 tissue library, colon
Content: genes co-expressed with the factor in samples of this tissue

Co-expressed genes (300):
MBD6, FBRS, MAP3K11, WDTC1, RNPEPL1, ZSWIM8, PRR12, WBP2, TYK2, VAMP2, PRR14, TLE5, ATF6B, MICAL1, MXD4, MGRN1, RAB1B, HPS1, LENG8, MINK1, CIC, PNPLA6, PNPLA2, PXN, SIDT2,
MAU2, CRTC2, RFX1, FHIP2B, ZMIZ2, BRD4, ARHGEF2, OTUD5, FURIN, TMEM259, ARHGAP1, PPP1R12C, MYO9B, ARHGAP17, TESK1, FLOT1, KMT2B, CSNK1D, EML3, CLASRP, ARHGDIA, LZTR1, PRKACA, PITPNM2, ZNF76,
MED15, VPS9D1, LMF2, AP1G2, TMEM94, PTPN18, RUSF1, TSC2, EEIG1, PCBP1, STX4, SORBS3, SLC44A2, SETD1B, ARRDC2, TRIM8, BICRA, MAN2A2, KSR1, SGSH, REXO1, ATN1, IL4R, CTDNEP1, RAPGEF1,
GAK, RNF31, PHF1, ZNF592, RERE, RELA, SLC38A10, ATP13A1, RXRB, FAM193B, MBD1, PRKD2, SLC8B1, ATP2A3, IQSEC1, NISCH, PLEKHM2, CLK2, AKAP17A, ATXN2L, TPCN1, TBC1D10B, UBXN6, DENND4B, RNF44,
RIPOR1, PIP5K1C, SGSM2, ELF4, AP2A2, PITPNM1, FLII, ZMIZ1, GSDMD, INPPL1, NCOR2, CTDSP1, ZNF513, HDAC7, CNOT3, ADD1, TTLL3, PPIL2, VPS28, SHFL, ARHGAP27, GRAMD1A, NUCB1, TTC31, BET1L,
WASF2, ZNF276, PRKCD, DVL3, MRTFA, RP11-949J7.8, FLOT2, DBNL, CBFA2T3, SDF4, RP11-274B21.2, ATP6V0C, TNK2, RP11-231C14.4, TBC1D17, ADCY4, MGAT1, RGL2, PGAP6, SUN2, LRCH4, YIPF3, EFHD2, HDAC10, PTK2B,
MAN2C1, TAF1C, MIDN, ACP2, TOM1, MBOAT7, TAFAZZIN, GABBR1, SLC9A8, CMIP, PHF2, SIN3B, SCARF1, YJU2B, ZFAND3, RHOT2, SRRM2, PPP6R2, STING1, SLC25A28, VASH1, CDK11A, RAB43, EHBP1L1, SLC9A1,
HGSNAT, LDLRAP1, RAB4B, MED12, NADK, LRP10, PACS1, FBRSL1, SH2B1, RXRA, TUBGCP6, KRABD3, CLCN7, TNFRSF14, STAT5A, RP11-274B21.3, BAG6, OSBPL5, INO80E, PTOV1, ATG4B, GGA1, MAST3, FZR1, SLC35E2B,
TBC1D25, CSAD, AGAP6, SULF2, GSK3A, DLGAP4, CCDC92, LDB1, YPEL3, CSK, RP11-384K6.6, SNRNP70, NAA60, PBX2, TMEM214, ARSA, MT-CYB, MAN2B1, APOL3, CTDSP2, TBC1D2B, IL11RA, MOB3C, NPIPB3, STAB1,
VPS39, TNIP1, DGKA, MAPK3, TGFB1, CAPN1, SSBP3, POFUT2, MNT, VASP, PREX1, WASH6P, ZYX, RARA, MLLT1, NRBP2, SLC15A3, SYNPO, DGKD, ZNF362, GRIPAP1, WASH2P, SLC49A3, CHD3, SHARPIN,
ADAMTS10, OPTN, EGLN2, STK25, ZNF865, DMAP1, USF2, STIMATE-MUSTN1, TRIOBP, AMPD2, NBEAL2, CRIPAK, MCOLN1, CPNE2, RAB5C, ARRDC1, MAP3K3, ANXA11, RIN3, SIPA1, CORO7, NPIPB5, SEC31B, MOB3A, CYB5R3,
CC2D1B, RAB5B, SH2B3, ECE1, DCAF5, CDK11B, FLYWCH1, ULK1, CYBC1, THBS3, AP5Z1, CCDC88B, TBKBP1, PTPN23, DENND3, SF1, VPS37C, MAPK8IP3, DOCK6, CTSZ, HECTD3, APBB3, CHKB-CPT1B, GNAI2, MLXIP

Transcription factor: CAMTA2 (calmodulin binding transcription activator 2)
